posterior lateral line neuromast hair cell development
Canis lupus familiaris, Gene Ontology annotations

The process whose specific outcome is the progression of a posterior lateral line neuromast hair cell over time, from its formation to the mature structure. A neuromast hair cell is a hair cell that acts as a sensory receptor of the neuromast; it is morphologically polarized as a result of the relative position of the single kinocilium and the clusters of stereocilia on its apical surface. Cell development does not include the steps involved in committing a cell to a specific fate.

Identifier: GO:0035677
Parent terms: is a neuromast hair cell development; part of posterior lateral line neuromast hair cell differentiation
Aspect: biological process
Evidence codes: IBA biological aspect of ancestor; IEA electronic annotation

Genes annotated directly (1):
- TMEM132E (transmembrane protein 132E): involved in, IBA; IEA
